Disease: Postoperative Atrial Fibrillation
Species: Rattus norvegicus
Database: Rat Genome Database disease ontology annotations
Description: Abnormal cardiac rhythm that is characterized by rapid, uncoordinated firing of electrical impulses in the upper chambers of the heart (HEART ATRIA) following cardiac surgery.
Identifier: DOID:9008652
Synonyms: POAF
Parent terms: is a atrial fibrillation; is a Postoperative Complications
Evidence codes: ISO sequence orthology

Genes annotated directly (5):
- Cand2 (cullin-associated and neddylation-dissociated 2 (putative)): ISO PMID:27203392
- Serpine1 (serpin family E member 1): ISO PMID:17846288
- Gsn (gelsolin): susceptibility, ISO PMID:27923400
- Gpx3 (glutathione peroxidase 3): ISO PMID:32197906
- Il6 (interleukin 6): disease progression, ISO PMID:18946567

Shown not to apply (1):
- Crp (C-reactive protein): no association, ISO PMID:17383336
